negative regulation of protein phosphorylation
Danio rerio, Gene Ontology annotations

Any process that stops, prevents or reduces the rate of addition of phosphate groups to amino acids within a protein.

Identifier: GO:0001933
Synonyms: down regulation of protein amino acid phosphorylation; down-regulation of protein amino acid phosphorylation; downregulation of protein amino acid phosphorylation; negative regulation of protein amino acid phosphorylation
Parent terms: is a regulation of protein phosphorylation; is a negative regulation of protein modification process; is a negative regulation of phosphorylation
Regulates: negatively regulates protein phosphorylation
Child terms with annotated genes: negative regulation of protein kinase activity (5); negative regulation of peptidyl-tyrosine phosphorylation (3)
Aspect: biological process
Evidence codes: IDA direct assay

Genes annotated directly (1):
- nanos3 (nanos homolog 3): involved in, IDA PMID:20673786

Further genes annotated to more specific terms (5):
aida, zgpat, errfi1b, zfyve28, rtraf
